pronucleus
Macaca mulatta, Gene Ontology annotations

The nucleus of either the ovum or the spermatozoon following fertilization. Thus, in the fertilized ovum, there are two pronuclei, one originating from the ovum, the other from the spermatozoon that brought about fertilization; they approach each other, but do not fuse until just before the first cleavage, when each pronucleus loses its membrane to release its contents.

Identifier: GO:0045120
Parent terms: is a nucleus
Child terms with annotated genes: female pronucleus (9); male pronucleus (7)
Aspect: cellular component
Evidence codes: IEA electronic annotation

Genes annotated directly: located in, IEA (8):
PLCZ1, EED, TBP, HNF1A, HSF1, EZH2, HNRNPL, CENPF

Further genes annotated to more specific terms (8):
- AKAP8 (A-kinase anchoring protein 8)
- CBX1 (chromobox 1)
- CCNA2 (cyclin A2)
- METTL23 (methyltransferase like 23)
- RIF1 (replication timing regulatory factor 1)
- SLC2A1 (solute carrier family 2 member 1)
- STPG4 (sperm-tail PG-rich repeat containing 4)
- TET3 (tet methylcytosine dioxygenase 3)
